B cell, Synovial fluid
Homo sapiens, CellMarker 2.0

Cell Ontology: CL:0000236
Papers: Multiparameter Analysis Identifies Heterogeneity in Knee Osteoarthritis Synovial Responses. Arthritis & rheumatology (Hoboken, N.J.) 2019 (PMID 31702112)
Tissue: Synovial fluid
Condition: normal

Marker genes (1):
- MS4A1 (membrane spanning 4-domains A1): reported as CD20; review (PMID 31702112)
